Organism: Aspergillus nidulans FGSC A4
Source: Gene Ontology annotations
Aspect: molecular function
Evidence codes: IBA biological aspect of ancestor; IDA direct assay; IEA electronic annotation

Genes annotated directly (3):
- ANIA_10198 (oligopeptidase family protein): enables, IBA
- dpp5: enables, IBA
- kexB (kexin KEX2): enables, IDA PMID:11561725; IBA; IEA

Genes annotated directly: enables, IBA; IEA (8):
- alp1
- ANIA_01372 (rhomboid protease PCP1)
- ANIA_02194 (S8 family peptidase)
- ANIA_02366 (protein Q5BAR4)
- ANIA_02972 (uncharacterized protein)
- ANIA_10030 (S8 family peptidase)
- ANIA_10673 (putative nuclear serine protease HtrA2/Nma111)
- rbd2 (rhomboid protease family protein RBD2)

Genes annotated directly: enables, IEA (9):
ANIA_06841, pim1, AN10929, ANIA_03149, ANIA_07159, sec11, ANIA_03020, ANIA_07201, AN0122

GO term: serine-type endopeptidase activity
Catalysis of the hydrolysis of internal, alpha-peptide bonds in a polypeptide chain by a catalytic mechanism that involves a catalytic triad consisting of a serine nucleophile that is activated by a proton relay involving an acidic residue (e.g. aspartate or glutamate) and a basic residue (usually histidine).
Identifier: GO:0004252
Parent terms: is a endopeptidase activity; is a serine-type peptidase activity
